Organism: Danio rerio
Source: Gene Ontology annotations
Aspect: molecular function
Evidence codes: IEA electronic annotation

Genes annotated directly: enables, IEA (5):
hsp90ab1, cct8, bbs10, clpxa, clpxb

GO term: ATP-dependent protein folding chaperone
Binding to a protein or a protein-containing complex to assist the protein folding process, driven by ATP hydrolysis.
Identifier: GO:0140662
Parent terms: is a protein folding chaperone; is a ATP-dependent activity
